Relations of Homo sapiens BTBD9 in curated interaction databases, through Pathway Commons

BTBD9 interacts with ARIH1 (BioGRID) [PMID 27565346]; ATP2B2 (IntAct/BioGRID) [PMID 28514442, 33961781]; ATP6V1G1 (IntAct/BioGRID) [PMID 28514442]; BMI1 (IntAct) [PMID 34316702]; BSPRY (IntAct/BioGRID) [PMID 28514442, 33961781]; CASP6 (IntAct) [PMID 32814053]; CBR3 (IntAct/BioGRID) [PMID 26186194, 28514442, 33961781]; COPS5 (IntAct/BioGRID) [PMID 21145461]; COPS6 (IntAct/BioGRID) [PMID 19615732, 21145461]; CSNK1A1L (BioGRID) [PMID 33961781]; CTXN1 (BioGRID) [PMID 33961781]; CUL3 (IntAct/BioGRID) [PMID 21145461, 33130828, 34591642, 34878901, 35563538]; DCLK3 (IntAct) [PMID 29534157]; DCUN1D1 (IntAct/BioGRID) [PMID 21145461]; EPN3 (BioGRID) [PMID 26186194, 33961781]; EXOSC1 (IntAct/BioGRID) [PMID 28514442, 33961781]; FAF1 (BioGRID) [PMID 26389662]; FAM9B (BioGRID) [PMID 33961781]; GLMN (IntAct/BioGRID) [PMID 28514442, 33961781]; GPRC5C (IntAct/BioGRID) [PMID 28514442, 33961781]; HNRNPL (BioGRID) [PMID 28611215]; HOXA5 (BioGRID) [PMID 33961781]; HSPB2 (BioGRID) [PMID 33961781]; KCTD13 (BioGRID) [PMID 33961781]; KIAA1143 (IntAct/BioGRID) [PMID 28514442].
BTBD9 interacts with LAMP2 (IntAct) [PMID 32814053]; LSM3 (BioGRID) [PMID 33961781]; MDP1 (BioGRID) [PMID 33961781]; MSRB3 (IntAct/BioGRID) [PMID 28514442, 33961781]; MTURN (BioGRID) [PMID 33961781]; NEDD8 (IntAct/BioGRID) [PMID 21145461]; PDIA6 (IntAct/BioGRID) [PMID 26186194, 28514442, 33961781]; PPP1R21 (IntAct/BioGRID) [PMID 28514442, 33961781]; PRKN (BioGRID) [PMID 35509820]; RAD23B (IntAct/BioGRID) [PMID 28514442, 33961781]; RAN (IntAct) [PMID 32814053]; RBX1 (BioGRID) [PMID 33504946, 33961781]; RND3 (BioGRID) [PMID 33961781]; RNPS1 (BioGRID) [PMID 33961781]; SEPTIN3 (IntAct/BioGRID) [PMID 26186194, 28514442, 33961781]; SHPK (BioGRID) [PMID 33961781]; SKA1 (IntAct/BioGRID) [PMID 26496610]; SMAD2 (BioGRID) [PMID 33961781]; TIRAP (BioGRID) [PMID 26186194]; TNFAIP1 (BioGRID) [PMID 32327643]; TNIP2 (BioGRID) [PMID 27609421]; TRIM55 (IntAct/BioGRID) [PMID 31391242]; TRIM63 (BioGRID) [PMID 31391242]; UBE2M (BioGRID) [PMID 28581483]; UBXN1 (IntAct/BioGRID) [PMID 26186194, 26389662, 28514442, 33961781].
BTBD9 interacts with UBXN7 (BioGRID) [PMID 26389662]; USP25 (IntAct/BioGRID) [PMID 19615732, 28514442, 33961781]; VIRMA (BioGRID) [PMID 29507755]; VPS26B (BioGRID) [PMID 26186194, 33961781]; ZC3H7A (BioGRID) [PMID 33961781].